# LA16c-366D1.3

Organism: Homo sapiens
Source: miEAA, NPInter mature

microRNAs (3):
- hsa-miR-28-3p
- hsa-miR-22-3p
- hsa-miR-216a-3p
